Compound: PD231785
Species: Homo sapiens
Database: Probes & Drugs

Targets (11):
- ALDH1A1 (aldehyde dehydrogenase 1 family member A1): biochemical pActivity 4.85
- ALOX12 (arachidonate 12-lipoxygenase, 12S type): biochemical pActivity 4.85
- FTL (ferritin light chain): biochemical pActivity 4.5
- HPGD (15-hydroxyprostaglandin dehydrogenase): biochemical pActivity 4.8
- KMT2A (lysine methyltransferase 2A): biochemical pActivity 4.7
- LMNA (lamin A/C): biochemical pActivity 4.45
- MAPT (microtubule associated protein tau): biochemical pActivity 5.0
- MEN1 (menin 1): biochemical pActivity 4.7
- NPSR1 (neuropeptide S receptor 1): biochemical pActivity 5.5
- REP: covalent; biochemical pActivity 5.09
- RORC (RAR related orphan receptor C): biochemical pActivity 5.68
